# Phenylalanine and Tyrosine Metabolism

Organism: Rattus norvegicus
Source: PathWhiz, Enrichment Map gene sets
Note: members projected from human orthologs

Genes (9):
- Farsa (phenylalanyl-tRNA synthetase subunit alpha)
- Tat (tyrosine aminotransferase)
- Fah (fumarylacetoacetate hydrolase)
- Pah (phenylalanine hydroxylase)
- Hgd (homogentisate 1, 2-dioxygenase)
- Hpd (4-hydroxyphenylpyruvate dioxygenase)
- Got1 (glutamic-oxaloacetic transaminase 1)
- Farsb (phenylalanyl-tRNA synthetase subunit beta)
- Yars1 (tyrosyl-tRNA synthetase 1)

Identifier: PW000042
